GO term: dipeptide transmembrane transport from lysosomal lumen to cytosol
Species: Gallus gallus
Database: Gene Ontology annotations
Description: The directed movement of dipeptide from the lysosomal lumen across the lysosomal membrane and into the cytosol.
Identifier: GO:0141204
Synonyms: dipeptide export from lysosomal lumen; dipeptide export from lysosome; transmembrane dipeptide transport from lysosomal lumen to cytosol
Parent terms: is a peptide transport; is a transmembrane transport from lysosomal lumen to cytosol
Aspect: biological process
Evidence codes: IEA electronic annotation; ISS sequence or structural similarity

Genes annotated directly (1):
- MFSD1 (major facilitator superfamily domain containing 1): involved in, IEA; ISS
